Parathyroid Neoplasms
Homo sapiens, Rat Genome Database disease ontology annotations

Tumors or cancer of the PARATHYROID GLANDS.

Identifier: DOID:9004331
Synonyms: parathyroid gland neoplasm; parathyroid neoplasm
Parent terms: is a parathyroid gland disease; is a Head and Neck Neoplasms; is a Endocrine Gland Neoplasms
Child terms with annotated genes: parathyroid gland benign neoplasm (2); Hyperparathyroidism 2 (1); Parathyroid Cancer (1)
Evidence codes: EXP inferred from experiment; IAGP association of genotype and phenotype; IEP expression pattern

Genes annotated directly (3):
- CDC73 (cell division cycle 73): EXP from CTD
- PTH (parathyroid hormone): IEP PMID:23534747
- VDR (vitamin D receptor): susceptibility, IAGP PMID:9070272

Further genes annotated to more specific terms (1):
MEN1
